# ZNF454 (zinc finger protein 454)

Organism: Homo sapiens
Source: ChEA3 tissue library, urinary
Content: genes co-expressed with the factor in samples of this tissue

Co-expressed genes (300):
RPS6KA6, SHOX, MLLT3, TCEAL5, RP11-290O12.1, RP11-179A10.2, NEUROD2, RP11-154D6.2, SLC60A2P1, RP11-758N13.3, NBPF14, RP5-1106H14.1, COL9A1, ZNF663P, SYT1, RP11-324H7.1, RPSAP48, RP5-928E24.4, NCALD, SENP7, DACH1, ADAM3B, LRRIQ1, KAT6B, HMGB1P20,
RP5-994D16.11, ANGPT1, PTN, IFT74, OR51H1, GPX7, BMPR1B, DNMT3A, PCDH17, PIGFP1, KCNJ3, HRC, SMAD9, ARGLU1, TFDP2, FAM161A, CDH7, ZC3H13, CNTLN, RPL3P4, RASSF9, ABCF2P2, YTHDC1, LYPD4, RP11-354K4.1,
EGFL6, ROBO2, RIC8B, NPM1P40, LRRC69, CTD-2062F14.2, FGF23, ZNF354C, KCNJ2, RFX3, C1QTNF7, SLC2A4, COL21A1, CADM1, RP11-85L21.5, RSBN1L, VN1R76P, ARMH4, EDN3, IFT88, ZNF302, UTP14C, EPC1, FRMD4A, TMEM100,
PCDHGA10, PDS5B, KMT5B, CFAP91, YPEL1, ZNF22, RP11-261B23.2, THSD7A, FMN1, RP11-38O23.4, RBM25, DAPL1, ZNF606, MAGI2, PRRG3, ZNF660, GMFB, LRRC17, RHOXF2B, ZNF334, C1QTNF3, GPHA2, GRIK2, MFAP1P1, FLRT2,
CEP162, CCDC191, N4BP2, SENP6, AF186192.5, C8orf89, KLHL14, IFT81, ZNF677, TNFSF13B, ZNF730, MEIS1, ENO1P2, SKIDA1, RBP1, ZNF326, RSF1, ING4, SLITRK4, RP11-956J14.2, PPP1R9A, C6orf118, NBPF10, DSEL, HBG2,
OR51G2, EID1, MNS1, NREP, HIF3A, PCM1, MEIS2, TSPYL3, CDH11, HOXA10, ZNF835, RP11-131K17.1, RFTN2, CTC-394G3.2, LUC7L, BORCS7, SCUBE3, ATAD3C, RPLP0P2, ARB2A, CCDC170, DENND5B, PYGO1, SCYL3, NKAPL,
SEPTIN7, HTATSF1P1, IL17RD, NAALAD2, FRG1HP, GPALPP1, ARMCX1, CBX5, AC000362.1, ZNF84, CEP112, PEG3, TCEA1P2, NOX3, RP11-196G18.1, TIA1, ZNF542P, PHF14, DACH2, ERBB4, GABPB1, UPF3A, ZMYM5, RP11-228M15.1, EMX2,
RTF1, SETBP1, NCAM1, RBM5, VEZF1, CNTRL, ARID4A, CHRNA7, BEX1, RPL36P19, SPEF2, ZFP37, WBP4, WT1, DOK6, NAA16, GDF11, SRGAP1, CFAP43, SEMA3D, LYPD1, NDN, TENM4, DOC2B, PLXNA4,
NEMF, ITGA8, TEX26, ZNF135, GARRE1, GHR, CTTNBP2, PLEKHG4B, HOXD4, REST, CNNM2, USP8, RSBN1, RP11-445N18.3, CYP20A1, HOXA6, PTPRD, GPC3, OR51N1P, CSAD, KRABD2, RCBTB2, CLK4, RPL13, CNTN4,
ZNF880, RNF214, CALCA, HEPACAM, RSRC2, NR2F2, TCEAL2, TCF21, ZNF253, PHACTR1, NPAS3, TUT4, SAMD15, PRDX3P3, ZNF627, DPP6, PARD3B, ZNF844, MYEF2, CEP41, SEPTIN7P2, NLRP9P1, LDB2, EXTL2, GOLIM4,
PLAG1, HOXA9, NEUROD1, MPHOSPH8, PCDH18, LRRCC1, ZNF785, FRMD4B, HP1BP3, SULT1E1, CCDC88A, LRP6, RP11-305B6.1, PTGR2, RGS16, ST6GAL2, ARID4B, LRRC4C, XPA, NAP1L1P3, TCF12, DAAM1, FOXP1, ZIM2, RUFY3,
LRRC49, NKAIN3, AFF3, NACA4P, ATP8A2, HYDIN, CEP57, CNKSR3, ATP2B1, C2orf68, RP11-432B6.3, NBPF19, SCN2B, AC007906.1, ZNF610, FERMT2, FZD4, RP11-403E24.1, ZEB2, SULT1C4, ZNF268, ZNF605, FREM1, ZNF568, AK9
